Organism: Canis lupus familiaris
Source: Gene Ontology annotations
Aspect: biological process
Evidence codes: IBA biological aspect of ancestor; IEA electronic annotation

Genes annotated directly (1):
- CATSPER1 (cation channel sperm associated 1): involved in, IBA; IEA

Genes annotated directly: involved in, IEA (7):
TTLL6, MKKS, BBS2, GAS2L2, CFAP20, BBS4, BBS1

GO term: regulation of cilium beat frequency involved in ciliary motility
Any process that modulates the frequency of cilium beating involved in ciliary motility.
Identifier: GO:0060296
Parent terms: is a regulation of cilium beat frequency; is a regulation of cilium movement involved in cell motility; is a regulation of biological quality
